Proliferating cells, Ventricle
Danio rerio, singleCellBase

Subtypes: Proliferation myocardial
Papers: Runx1 promotes scar deposition and inhibits myocardial proliferation and survival during zebrafish heart regeneration
Tissue: Ventricle

Markers, PMID 32341028 (2):
Mef2 pcxb
